Organism: Mus musculus
Source: miEAA, GO Annotations indirect mature

microRNAs (150):
mmu-miR-574-3p, mmu-let-7d-5p, mmu-let-7b-5p, mmu-miR-301b-3p, mmu-miR-298-5p, mmu-miR-3473c, mmu-miR-384-3p, mmu-miR-669o-3p, mmu-miR-466b-3p, mmu-miR-875-3p, mmu-miR-155-5p, mmu-miR-466k, mmu-miR-574-5p, mmu-miR-6902-3p, mmu-miR-3100-5p, mmu-miR-146a-5p, mmu-let-7a-5p, mmu-miR-1941-5p, mmu-miR-466o-3p, mmu-miR-3064-3p, mmu-miR-218-5p, mmu-miR-712-5p, mmu-miR-3110-5p, mmu-miR-494-3p, mmu-miR-186-5p,
mmu-miR-297b-3p, mmu-miR-384-5p, mmu-miR-3057-3p, mmu-miR-190a-5p, mmu-miR-466l-3p, mmu-miR-362-3p, mmu-miR-328-3p, mmu-miR-181a-5p, mmu-miR-324-3p, mmu-miR-425-5p, mmu-miR-467g, mmu-miR-669m-3p, mmu-miR-7026-3p, mmu-miR-466d-3p, mmu-miR-290a-5p, mmu-miR-496a-3p, mmu-miR-486b-5p, mmu-miR-15a-5p, mmu-miR-344e-3p, mmu-miR-34a-5p, mmu-miR-5125, mmu-miR-1961, mmu-miR-466i-3p, mmu-miR-136-5p, mmu-miR-98-5p,
mmu-miR-34c-5p, mmu-miR-331-3p, mmu-miR-466i-5p, mmu-miR-26a-5p, mmu-miR-467f, mmu-miR-741-3p, mmu-miR-466d-5p, mmu-miR-3064-5p, mmu-miR-200a-3p, mmu-miR-466c-3p, mmu-miR-495-3p, mmu-miR-329-3p, mmu-miR-410-3p, mmu-miR-10b-5p, mmu-miR-297a-5p, mmu-miR-669a-3-3p, mmu-miR-5113, mmu-miR-128-3p, mmu-miR-30b-5p, mmu-miR-340-5p, mmu-miR-3474, mmu-miR-7b-5p, mmu-let-7g-5p, mmu-miR-466f-3p, mmu-let-7i-5p,
mmu-miR-122-5p, mmu-miR-5129-5p, mmu-miR-3084-3p, mmu-miR-141-3p, mmu-miR-743a-3p, mmu-miR-149-5p, mmu-miR-466l-5p, mmu-miR-3969, mmu-miR-449c-5p, mmu-miR-377-3p, mmu-miR-669i, mmu-miR-323-3p, mmu-miR-466e-3p, mmu-miR-491-5p, mmu-miR-181d-5p, mmu-miR-124-3p, mmu-miR-30a-5p, mmu-miR-449b, mmu-miR-3471, mmu-miR-7008-3p, mmu-miR-466q, mmu-miR-3059-5p, mmu-miR-181b-5p, mmu-miR-10a-5p, mmu-miR-1192,
mmu-miR-466n-3p, mmu-miR-3090-3p, mmu-miR-181c-5p, mmu-miR-3087-3p, mmu-miR-30c-5p, mmu-miR-30d-5p, mmu-miR-129-1-3p, mmu-miR-5101, mmu-miR-669c-3p, mmu-miR-22-5p, mmu-miR-342-3p, mmu-miR-2136, mmu-miR-532-3p, mmu-miR-669a-3p, mmu-miR-450b-3p, mmu-miR-3085-3p, mmu-miR-466p-3p, mmu-miR-743b-3p, mmu-let-7e-5p, mmu-miR-466m-3p, mmu-miR-19b-3p, mmu-miR-34b-5p, mmu-miR-449a-5p, mmu-let-7c-5p, mmu-miR-31-5p,
mmu-let-7f-5p, mmu-miR-292a-5p, mmu-miR-1a-3p, mmu-miR-129-2-3p, mmu-miR-17-5p, mmu-miR-1902, mmu-miR-466a-3p, mmu-miR-223-3p, mmu-miR-669j, mmu-miR-1b-5p, mmu-miR-24-3p, mmu-miR-486a-5p, mmu-miR-202-3p, mmu-miR-362-5p, mmu-miR-9-5p, mmu-miR-344d-3p, mmu-miR-3470a, mmu-miR-1199-5p, mmu-miR-30e-5p, mmu-miR-1896, mmu-miR-5104, mmu-miR-541-5p, mmu-miR-1953, mmu-miR-3082-5p, mmu-miR-758-3p

microRNA set: activation of GTPase activity (GO:0090630)
